# UDP-glucose transmembrane transporter activity

Organism: Bos taurus
Source: Gene Ontology annotations
Aspect: molecular function
Evidence codes: IBA biological aspect of ancestor; IEA electronic annotation

Enables the transfer of a UDP-glucose from one side of a membrane to the other. UDP-glucose is a substance composed of glucose in glycosidic linkage with uridine diphosphate.

Genes annotated directly (2):
- SLC35B1 (solute carrier family 35 member B1): enables, IBA
- SLC35D3 (solute carrier family 35 member D3): enables, IEA

Identifier: GO:0005460
Parent terms: is a pyrimidine nucleotide-sugar transmembrane transporter activity
